Organism: Homo sapiens
Source: Harmonizome dataset GO Biological Process Annotations 2015
Set type: biological process

Genes (130):
ABCA12, ACACA, ACP5, ACTB, ACTG1, ADD1, ADGRF5, ADRB2, AIPL1, ALB, ANKRD11, ARMS2, AZGP1, B2M, BARD1, BAX, BBS1, BBS10, BBS4, BCL2, CCN2, CD34, CD7, CDH3, CHMP4B,
CNGB1, COL14A1, COL2A1, COL9A1, CORO1A, CSF1, CST4, CTNNB1, CTSH, CTSK, CUBN, CXADR, CYTL1, EPAS1, F2R, FH, FOXC1, GATA2, GCNT2, GIGYF2, GNAS, GPR55, HOMER1, HOMER2, HOXA13,
HSPB1, IHH, IL20RB, IL7, ILDR2, ITGB1, JCHAIN, KCNJ1, KDR, KLHL10, KRT1, LCN1, LDB1, LDB2, LIPA, LPCAT1, LRRK1, LTF, LYZ, MUC13, MUC2, MUC4, MUC6, NAPSA, NCDN,
NOD2, NOX4, OPRPN, P2RX4, P2RX7, PBLD, PDGFRB, PIGR, PIP, POC1B, POTEE, POTEF, POTEI, POTEJ, PRDM14, PRDX1, PRLH, PRR4, PTH, PTH1R, PTHLH, PTK2B, RAB7A, RAC1, RAC2,
RBP4, RPA1, RPE65, SASH3, SCX, SERPINA3, SFTPD, SOD1, SOX9, SRC, SRF, STK11, STRAP, TEX15, TF, TFF1, TLR4, TLR9, TNFSF11, TPP1, TRAF6, TULP1, VEGFA, VPS54, VSIG1,
WDR36, WHRN, ZG16B, ZNF675, ZNF830

Gene list: tissue homeostasis
A homeostatic process involved in the maintenance of an internal steady state within a defined tissue of an organism, including control of cellular proliferation and death and control of metabolic function. (Gene Ontology, GO_0001894)
Link: http://amigo.geneontology.org/amigo/term/GO:0001894
